Relations of Homo sapiens MAP2 in curated interaction databases, through Pathway Commons

MAP2 interacts with ABCF1 (BioGRID) [PMID 22863883]; ACTB (BioGRID/HPRD) [PMID 7820861, 11029056]; ACTN1 (BioGRID) [PMID 2777757]; APOE (IntAct/HPRD) [PMID 8624078, 32814053]; APP (BioGRID) [PMID 21832049]; ARMC1 (IntAct/BioGRID) [PMID 26186194, 28514442, 33961781]; CBFB (IntAct) [PMID 20195357]; CCP110 (IntAct) [PMID 18694559]; CEP135 (IntAct) [PMID 35709258]; CPEB1 (HPRD) [PMID 12629046]; DAG1 (BioGRID) [PMID 18341635]; DCTN1 (IntAct/BioGRID) [PMID 26638075, 34079125]; DDX39A (BioGRID) [PMID 32393512]; DGUOK (IntAct/BioGRID) [PMID 26186194, 28514442, 33961781]; DHX9 (BioGRID) [PMID 22863883]; DIMT1 (BioGRID) [PMID 22863883]; DYNC1I2 (BioGRID) [PMID 22863883]; EIF3C (BioGRID) [PMID 22863883]; EIF3K (BioGRID) [PMID 22863883]; FBXW8 (BioGRID) [PMID 31343991]; FYN (IntAct/BioGRID/HPRD) [PMID 11546790, 15536091]; GPM6A (BioGRID) [PMID 33961781]; GRB2 (IntAct/BioGRID/HPRD) [PMID 10781592, 11546790, 15536091]; GRIN1 (HPRD) [PMID 10862698]; GRIN2D (HPRD) [PMID 10862698].
MAP2 interacts with GSK3A (BioGRID) [PMID 33961781]; HAX1 (IntAct/BioGRID) [PMID 26186194, 28514442, 33961781]; HECW2 (BioGRID) [PMID 24163370]; HMGCS1 (BioGRID) [PMID 19953087]; HNRNPA0 (BioGRID) [PMID 22863883]; HNRNPL (BioGRID) [PMID 28611215]; HSD17B12 (IntAct/BioGRID) [PMID 30021884]; IGF2BP3 (BioGRID) [PMID 22863883]; INS (BioGRID) [PMID 32457219]; ITCH (IntAct) [PMID 37219487]; JUNB (IntAct/BioGRID) [PMID 20195357]; MAPRE1 (BioGRID) [PMID 34079125]; MAPRE3 (BioGRID) [PMID 34079125]; MAPT (IntAct/BioGRID) [PMID 8990203, 26269332, 32812023, 35063084, 36634849]; MARK1 (HPRD) [PMID 8631898]; MARK3 (BioGRID) [PMID 12879020]; MARK4 (BioGRID/HPRD) [PMID 14594945]; MDM2 (IntAct/BioGRID) [PMID 20195357, 24124579]; MSX2 (BioGRID) [PMID 35356984]; MYCN (BioGRID) [PMID 35013218]; MYO7A (BioGRID/HPRD) [PMID 11171103]; NEDD4 (BioGRID) [PMID 19953087]; NEDD4L (BioGRID) [PMID 19953087]; NEFL (BioGRID) [PMID 1902666]; NFE2L2 (IntAct) [PMID 34591642].
MAP2 interacts with NMT1 (BioGRID) [PMID 22863883]; NTRK1 (BioGRID) [PMID 25921289]; NUFIP1 (IntAct/BioGRID) [PMID 26186194, 28514442, 33961781]; OBSL1 (BioGRID) [PMID 31343991]; PA2G4 (BioGRID) [PMID 22863883]; PAFAH1B1 (HPRD) [PMID 9384577]; PLEC (BioGRID/HPRD) [PMID 3027087]; PRKACA (BioGRID/HPRD) [PMID 11029056, 33957083, 33961781]; PRKACB (BioGRID) [PMID 33961781]; PRKACG (BioGRID) [PMID 33961781]; PRKAR2A (DIP/BioGRID/HPRD) [PMID 2147685, 2561973, 33961781]; PRKAR2B (IntAct/BioGRID) [PMID 26186194, 28514442, 33961781]; PRKN (BioGRID) [PMID 35244772]; PSMC5 (BioGRID) [PMID 22863883]; PSMD13 (BioGRID) [PMID 22863883]; PSMD8 (BioGRID) [PMID 22863883]; PTBP3 (IntAct) [PMID 22575643]; RAE1 (BioGRID) [PMID 11831386]; RPL23A (BioGRID) [PMID 22863883]; SCHIP1 (IntAct) [PMID 20195357]; SFN (IntAct/BioGRID) [PMID 36931259]; SNCA (BioGRID) [PMID 36634849]; SRC (BioGRID) [PMID 10781592]; TRIM36 (BioGRID) [PMID 34079125]; TRIM67 (BioGRID) [PMID 36215168].
MAP2 interacts with TTBK1 (HPRD) [PMID 7556643]; TUBA1A (BioGRID) [PMID 2777757, 7591286, 18341635]; TUBB3 (BioGRID) [PMID 7591286]; YBX1 (BioGRID) [PMID 22863883]; YWHAB (IntAct/BioGRID) [PMID 36931259]; YWHAG (IntAct/BioGRID) [PMID 36931259]; YWHAH (IntAct/BioGRID) [PMID 36931259]; YWHAQ (IntAct/BioGRID) [PMID 36931259]; YWHAZ (IntAct/BioGRID) [PMID 36931259].